# NR2F1 (nuclear receptor subfamily 2 group F member 1)

Organism: Homo sapiens
Source: DoRothEA
Confidence scale: A (highest, curated) to E (lowest, predicted from motifs or co-expression)

Confidence C, negative mode of regulation (6):
- AGT (angiotensinogen)
- APOA2 (apolipoprotein A2)
- APOC3 (apolipoprotein C3)
- CYP19A1 (cytochrome P450 family 19 subfamily A member 1)
- EPO (erythropoietin)
- LHCGR (luteinizing hormone/choriogonadotropin receptor)

Confidence C, positive mode of regulation (62):
GRAMD4 MIDEAS CRB2 ARHGEF4 ADGRG1 MYO18A ARHGEF2 IQSEC1 LINGO1 BEGAIN ATP11A FGD5 ATP2B3 PAK4 PLXNA2 CTIF AGPAT3 BRSK2 UBAC1 FLT4 KIF21B FBLN1 NRXN2 RIPOR3 SULT2B1
KCNAB2 PHACTR3 TOP1MT FSCN1 ARHGEF1 AHDC1 RHBDF2 PEPD PALM PRKAR1B PLXND1 ROR2 LRP1 GDPD5 GPSM1 ZNF469 MAD1L1 SULF2 KAZN OSBPL5 NEK6 SYNJ2 EHMT1 TNK2 SDK2
CTBP2 COL5A1 TACC2 ABCA2 ADAP1 TPCN1 HDAC7 COL27A1 CPNE7 UNKL ZFYVE28 PDXK
